Organism: Danio rerio
Source: Gene Ontology annotations
Aspect: molecular function
Evidence codes: IMP mutant phenotype

Genes annotated directly (1):
- bptf (bromodomain PHD finger transcription factor): enables, IMP PMID:26041917

Further genes annotated to more specific terms (4):
- smarca1 (SNF2 related chromatin remodeling ATPase 1)
- smarca5 (SNF2 related chromatin remodeling ATPase 5)
- smarcad1a (SNF2 related chromatin remodeling ATPase with DExD box 1a)
- smarcad1b (SNF2 related chromatin remodeling ATPase with DExD box 1b)

GO term: histone octamer slider activity
A chromatin remodeler activity that slides core histone octamers along chromosomal DNA.
Identifier: GO:0140751
Synonyms: histone octamer sliding activity
Parent terms: is a ATP-dependent chromatin remodeler activity
Child terms with annotated genes: nucleosome array spacer activity (4)
